Phenotype: mesothoracic tarsal bristle longitudinal row 3
Species: Drosophila melanogaster
Database: FlyBase phenotype annotations (phenotypic class, or the anatomical structure affected)
Description: Longitudinal bracted bristle row of the adult tarsi of the mesothoracic leg. It is anterior to row 2.5, in a postero-posteriodorsal position.
Identifier: FBbt:00004398
Parent terms: is a mesothoracic tarsal bristle longitudinal row

Genes whose perturbation gives this phenotype (2):
- hh (hedgehog): hh<bar3> PMID:8482414
- sgg (shaggy): sgg<M11> PMID:7768188
